Organism: Homo sapiens
Source: GenCC gene-disease validity submissions

Genes (1):
- IFT56 (intraflagellar transport 56): strong (autosomal recessive, Labcorp Genetics (formerly Invitae)) PMID:22718903 PMID:31595528; strong (autosomal recessive, PanelApp Australia) PMID:22718903 PMID:24596149

Disease: biliary, renal, neurologic, and skeletal syndrome
Identifier: MONDO:0859191
